Organism: Homo sapiens
Source: MSigDB 2026.2.Hs, GO biological process

Members (10):
AKR7A2, AKR7A3, AKR7L, CYP1A2, CYP2A13, CYP2W1, CYP3A4, CYP3A5, GSTA5, NFE2L2

Gene list: GOBP_MYCOTOXIN_METABOLIC_PROCESS
mycotoxin metabolic process
Exact source: GO:0043385
